microRNA set: Tnfrsf1b
Species: Mus musculus
Database: miEAA, miRTarBase mature

microRNAs (6):
mmu-miR-1941-5p, mmu-miR-377-3p, mmu-miR-3095-3p, mmu-miR-3069-3p, mmu-miR-3102-3p, mmu-miR-378a-3p
